# MGE_236, allen brain

Organism: Homo sapiens
Source: Human Reference Atlas ASCT+B tables
Organ: allen brain
References: Siletti, Kimberly et al. 2022. "Transcriptomic diversity of cell types across the adult human brain." bioRxiv. https://doi.org/10.1101/2022.10.12.511898; https://doi.org/10.1101/2022.10.12.511898

Gene markers (3):
MYO5B, PRTG, TAC1

Located in: gray matter of forebrain
